# GOBP_RESPONSE_TO_INTERLEUKIN_13

Organism: Homo sapiens
Source: MSigDB 2026.2.Hs, GO biological process

response to interleukin-13

Members (10):
ALOX15 CCL11 CD300LF IL13 IL13RA1 IL13RA2 IL4R JAK1 SHPK STAT6

Exact source: GO:0035962
